Organism: Drosophila melanogaster
Source: Gene Ontology annotations
Aspect: biological process
Evidence codes: IDA direct assay; IMP mutant phenotype

Genes annotated directly (1):
- Ten-m (Tenascin major): involved in, IDA PMID:22426000; IMP PMID:22426000

GO term: postsynaptic spectrin-associated cytoskeleton organization
A process that is carried out at the cellular level which results in the assembly, arrangement of constituent parts, or disassembly of spectrin-associated cytoskeleton and associated proteins in the postsynapse.
Identifier: GO:0099190
Parent terms: is a postsynaptic cytoskeleton organization
